Organism: Homo sapiens
Source: KEA3, PIPs library
Content: binding partners predicted by PIPs

Interacting proteins (29):
- JAK2 (Janus kinase 2)
- YWHAB (tyrosine 3-monooxygenase/tryptophan 5-monooxygenase activation protein beta)
- NRAS (NRAS proto-oncogene, GTPase)
- RPS6KA5 (ribosomal protein S6 kinase A5)
- SGK2 (serum/glucocorticoid regulated kinase 2)
- CCNA2 (cyclin A2)
- PPID (peptidylprolyl isomerase D)
- FYN (FYN proto-oncogene, Src family tyrosine kinase)
- PDGFRB (platelet derived growth factor receptor beta)
- PRKCE (protein kinase C epsilon)
- CREBBP (CREB binding lysine acetyltransferase)
- STAT5A (signal transducer and activator of transcription 5A)
- PTPN2 (protein tyrosine phosphatase non-receptor type 2)
- PSEN1 (presenilin 1)
- MAPK3 (mitogen-activated protein kinase 3)
- CDC23 (cell division cycle 23)
- PARD6A (par-6 family cell polarity regulator alpha)
- SLC2A14 (solute carrier family 2 member 14)
- MAP2K2 (mitogen-activated protein kinase kinase 2)
- PRKCA (protein kinase C alpha)
- STAT3 (signal transducer and activator of transcription 3)
- SLC2A1 (solute carrier family 2 member 1)
- MAP2K1 (mitogen-activated protein kinase kinase 1)
- MSN (moesin)
- IKBKE (inhibitor of nuclear factor kappa B kinase subunit epsilon)
- MAPK1 (mitogen-activated protein kinase 1)
- PRKCI (protein kinase C iota)
- CALM2 (calmodulin 2)
- STAT5B (signal transducer and activator of transcription 5B)

Kinase: AKT1 (AKT serine/threonine kinase 1)
